negative regulation of epithelial to mesenchymal transition involved in endocardial cushion formation
Mus musculus, Gene Ontology annotations

Any process that stops, prevents or reduces the frequency, rate or extent of epithelial to mesenchymal transition involved in endocardial cushion formation.

Identifier: GO:1905006
Synonyms: down regulation of epithelial to mesenchymal transition involved in endocardial cushion formation; down-regulation of epithelial to mesenchymal transition involved in endocardial cushion formation; downregulation of epithelial to mesenchymal transition involved in endocardial cushion formation
Parent terms: is a negative regulation of cardiac epithelial to mesenchymal transition; is a regulation of epithelial to mesenchymal transition involved in endocardial cushion formation
Regulates: negatively regulates epithelial to mesenchymal transition involved in endocardial cushion formation
Aspect: biological process
Evidence codes: IMP mutant phenotype

Genes annotated directly (1):
- Tgfb2 (transforming growth factor, beta 2): involved in, IMP (occurs in atrioventricular canal) PMID:19161227
